Organism: Homo sapiens
Source: Harmonizome dataset CCLE Cell Line Gene Expression Profiles
Set type: cell line
Association: gene-cell line associations by differential expression of gene across cell lines
Measurement: gene expression by microarray

High expression (122):
CXCL5 CXCL3 BABAM1 IL11 FPR2 TNIP3 DDX10 ZC3H12A PNPLA8 VRK2 VNN1 MS4A5 CXCL6 KYNU EML2 FOCAD KRT81 PGLS ERCC1 HAUS8 CPNE1 SMIM43 DENND11 CCDC124 TMEM92
BPIFA2 CDH5 SELP SNRPD2 SLC7A11 MOCOS ERGIC3 ZSCAN20 DDX43 SNHG28 BPIFA1 C6orf58 DNAJB12 DMBT1 ERCC2 PGD CXCL2 RAB34 BLTP2 MAGEB4 LINC02915 CSF3 NFS1 SLC35B1 ROMO1
NRCAM CXCL1 IFT20 MAP1S CTNNA3 FXYD5 ECSCR CCL20 SPOP LOC284561 SOX7 ADGRL4 COL4A6 NCF2 OPA3 USE1 GPR39 KRT86 CFP ATXN3L TNIP1 MLKL HEBP1 GPI INSL4
CSRP1 ZNF185 HAS1 POLR2I OTOS BAG2 SH2D2A TBCB BRDT OR51B2 ZNF146 DMAC2 ACER3 LIPG CAPNS1 LINC00326 PLAUR CDK17 ZFYVE9 VNN3P TNFAIP1 CHRNB3 SAMD4B SNX12 PSMD14
FIRRM SLC6A14 LOC100506272 AP4B1 PPIF SERPIND1 SIRPB2 YIF1B AGTRAP OOEP MVB12A PTGR1 HM13 CLDN14 VSIG1 IL1RAPL2 LOC100507513 TRAPPC3 CH25H ZZZ3 CEP89 AKR1C1

Low expression (116):
- CYBC1 (cytochrome b-245 chaperone 1)
- TEKT3 (tektin 3)
- WIPI2 (WD repeat domain, phosphoinositide interacting 2)
- FAM110A (family with sequence similarity 110 member A)
- ZNF138 (zinc finger protein 138)
- LOC285000
- DPY19L2P3 (DPY19L2 pseudogene 3)
- USP6 (ubiquitin specific peptidase 6)
- ITGA7 (integrin subunit alpha 7)
- DES (desmin)
- ZNF12 (zinc finger protein 12)
- PIGQ (phosphatidylinositol glycan anchor biosynthesis class Q)
- CRBN (cereblon)
- INTS1 (integrator complex subunit 1)
- LECT2 (leukocyte cell derived chemotaxin 2)
- LOC100507165
- TEPSIN (TEPSIN adaptor related protein complex 4 accessory protein)
- GPATCH8 (G-patch domain containing 8)
- ANKS3 (ankyrin repeat and sterile alpha motif domain containing 3)
- ZNF680 (zinc finger protein 680)
- TCAM1P (testicular cell adhesion molecule 1, pseudogene)
- LOC728613
- RPTOR (regulatory associated protein of MTOR complex 1)
- CCDC137 (coiled-coil domain containing 137)
- P2RY8 (P2Y receptor family member 8)
- FGD5-AS1 (FGD5 antisense RNA 1)
- WDR83 (WD repeat domain 83)
- AP5Z1 (adaptor related protein complex 5 subunit zeta 1)
- TNPO2 (transportin 2)
- NSMCE3 (NSE3 component of SMC5/6 complex)
- ZNF766 (zinc finger protein 766)
- RETREG3 (reticulophagy regulator family member 3)
- CECR7 (cat eye syndrome chromosome region, candidate 7)
- CRYBB2P1 (crystallin beta B2 pseudogene 1)
- L3MBTL1 (L3MBTL histone methyl-lysine binding protein 1)
- SERF2 (small EDRK-rich factor 2)
- KLHL32 (kelch like family member 32)
- SOCS7 (suppressor of cytokine signaling 7)
- CC2D1A (coiled-coil and C2 domain containing 1A)
- UBE3A (ubiquitin protein ligase E3A)
- ATRN (attractin)
- HNRNPA2B1 (heterogeneous nuclear ribonucleoprotein A2/B1)
- UVSSA (UV stimulated scaffold protein A)
- SPEF1 (sperm flagellar and cilia associated 1)
- FLJ38379
- MAP2K7 (mitogen-activated protein kinase kinase 7)
- RHOT1 (ras homolog family member T1)
- BPESC1 (blepharophimosis, epicanthus inversus and ptosis candidate 1)
- MAGEB1 (MAGE family member B1)
- RBAK (RB associated KRAB zinc finger)
- IRX1 (iroquois homeobox 1)
- IREB2 (iron responsive element binding protein 2)
- SCN4B (sodium voltage-gated channel beta subunit 4)
- ZSCAN29 (zinc finger and SCAN domain containing 29)
- FBRS (fibrosin)
- ZNF830 (zinc finger protein 830)
- GOSR1 (golgi SNAP receptor complex member 1)
- MINDY2 (MINDY lysine 48 deubiquitinase 2)
- SOX30 (SRY-box transcription factor 30)
- ZNF580 (zinc finger protein 580)
- HK3 (hexokinase 3)
- GIPC2 (GIPC PDZ domain containing family member 2)
- EIF2AK1 (eukaryotic translation initiation factor 2 alpha kinase 1)
- CYTH1 (cytohesin 1)
- VPS13C (vacuolar protein sorting 13 homolog C)
- TMEM119 (transmembrane protein 119)
- GID8 (GID complex subunit 8 homolog)
- ZNF446 (zinc finger protein 446)
- NRXN2 (neurexin 2)
- MRM2 (mitochondrial rRNA methyltransferase 2)
- RAB11A (RAB11A, member RAS oncogene family)
- ZNF358 (zinc finger protein 358)
- CHL1-AS2 (CHL1 antisense RNA 2)
- DLGAP3 (DLG associated protein 3)
- APBB1 (amyloid beta precursor protein binding family B member 1)
- PRAC1 (PRAC1 small nuclear protein)
- CCDC174 (coiled-coil domain containing 174)
- USP42 (ubiquitin specific peptidase 42)
- C1orf87 (chromosome 1 open reading frame 87)
- ANKRD36BP2 (ankyrin repeat domain 36B pseudogene 2)
- AAGAB (alpha and gamma adaptin binding protein)
- ACTA1 (actin alpha 1, skeletal muscle)
- ZNF417 (zinc finger protein 417)
- ZNF564 (zinc finger protein 564)
- ITPA (inosine triphosphatase)
- HSD17B1 (hydroxysteroid 17-beta dehydrogenase 1)
- WDR48 (WD repeat domain 48)
- COL9A1 (collagen type IX alpha 1 chain)
- HOXC5 (homeobox C5)
- FBLN2 (fibulin 2)
- ANKUB1 (ankyrin repeat and ubiquitin domain containing 1)
- FAM220A (family with sequence similarity 220 member A)
- IGLV5-45 (immunoglobulin lambda variable 5-45)
- FEM1A (fem-1 homolog A)
- ATP2B4 (ATPase plasma membrane Ca2+ transporting 4)
- PIP5K1B (phosphatidylinositol-4-phosphate 5-kinase type 1 beta)
- HOXD11 (homeobox D11)
- IDI2 (isopentenyl-diphosphate delta isomerase 2)
- YJU2B (YJU2 splicing factor homolog B)
- STK11 (serine/threonine kinase 11)
- CHIT1 (chitinase 1)
- PCED1A (PC-esterase domain containing 1A)
- ZNF263 (zinc finger protein 263)
- VPS8 (VPS8 subunit of CORVET complex)
- COPG2 (coat protein complex I subunit gamma 2)
- PIAS1 (protein inhibitor of activated STAT 1)
- CEND1 (cell cycle exit and neuronal differentiation 1)
- DSC1 (desmocollin 1)
- RFNG (RFNG O-fucosylpeptide 3-beta-N-acetylglucosaminyltransferase)
- AADACL2 (arylacetamide deacetylase like 2)
- PAN3-AS1 (PAN3 antisense RNA 1)
- TEX264 (testis expressed 264, ER-phagy receptor)
- ZNF709 (zinc finger protein 709)
- COL3A1 (collagen type III alpha 1 chain)
- NRL (neural retina leucine zipper)
- ARMC5 (armadillo repeat containing 5)

Gene set: NCIH647
Human non-small cell lung adenosquamous carcinoma cell line, established from a 56 years old caucasian male. (BRENDA Tissue and Enzyme Source Ontology, BTO_0005294)
